Organism: Homo sapiens
Source: Orphanet rare diseases and associated genes

Associated genes (1):
- DCLRE1C (DNA cross-link repair 1C): disease-causing germline mutation(s), PMID:12055248

Disease: T-B-NK+ severe combined immunodeficiency due to DCLRE1C deficiency
Severe combined immunodeficiency (SCID) due to DCLRE1C deficiency is a type of SCID characterized by severe and recurrent infections, diarrhea, failure to thrive, and cell sensitivity to ionizing radiation.
Identifier: ORPHA:275
Parent terms: is a T-B-NK+ severe combined immunodeficiency without microcephaly; is a T-B- severe combined immunodeficiency
